Organism: Canis lupus familiaris
Source: Gene Ontology annotations
Aspect: molecular function
Evidence codes: IEA electronic annotation

Genes annotated directly (2):
- UBE2F: enables, IEA
- UBE2M: enables, IEA

GO term: NEDD8 conjugating enzyme activity
Isoenergetic transfer of NEDD8 from one protein to another via the reaction X-NEDD8 + Y = Y-NEDD8 + X, where both the X-NEDD8 and Y-NEDD8 linkages are thioester bonds between the C-terminal amino acid of NEDD8 and a sulfhydryl side group of a cysteine residue.
Identifier: GO:0061654
Parent terms: is a NEDD8 transferase activity; is a ubiquitin-like protein conjugating enzyme activity
